Compounds and their targets, Probes & Drugs
Organism: Homo sapiens

JMV1431: BDKRB2 (antagonist; biochemical pActivity 8.4); BDKRB1 (antagonist; biochemical pActivity 7.1)
ICATIBANT: BDKRB2 (antagonist; biochemical pActivity 8.9); BDKRB1 (antagonist; biochemical pActivity 6.7)
CRICTIBANT: BDKRB2 (antagonist; biochemical pActivity 9.33)
FASITIBANT: BDKRB2 (antagonist; cellular pActivity 10.3; drug target)
PD185586: BDKRB2 (biochemical pActivity 6.49); BDKRB1 (biochemical pActivity 8.25)
FR-184280: BDKRB2 (biochemical pActivity 9.12; cellular pActivity 9.29)
PD185714: BDKRB2 (biochemical pActivity 9.4); BDKRB1 (biochemical pActivity 9.66)
DELTIBANT: BDKRB2 (modulator)
DW 2282: BETA-TUBULIN (biochemical pActivity 5.82)
PD195442: BGLB (inhibitor; covalent)
β-Glucuronidase-IN-1: BGLR (biochemical pActivity 6.01); UIDA (biochemical pActivity 6.8); GUSB (biochemical pActivity 6.55; cellular pActivity 7.05)
CBHcy: BHMT (biochemical pActivity 7.03)
GNF-PF-1591: BID (biochemical pActivity 6.35); MCL1 (biochemical pActivity 6.35)
PD193769: BIOF (inhibitor; covalent)
Bio-AMS: BIRA (biochemical pActivity 9.06); HINT1 (cellular pActivity 6.0)
compound 4 [PMID: 26218264]: BIRC2 (biochemical pActivity 4.57)
PD146130: BIRC2 (biochemical pActivity 6.89); XIAP (biochemical pActivity 6.24)
PD224957: BIRC2 (biochemical pActivity 6.94); BIRC3 (biochemical pActivity 6.85); BIRC7 (covalent; biochemical pActivity 6.5)
PD083722: BIRC2 (biochemical pActivity 7.05)
PMID25980951-Compound-30: BIRC2 (biochemical pActivity 7.05); XIAP (biochemical pActivity 7.05); BIRC3 (biochemical pActivity 7.22)
PD081362: BIRC2 (biochemical pActivity 7.14); XIAP (biochemical pActivity 5.28)
PD083299: BIRC2 (biochemical pActivity 7.2); XIAP (biochemical pActivity 5.43)
PD082732: BIRC2 (biochemical pActivity 7.36); XIAP (biochemical pActivity 5.7)
PD083676: BIRC2 (biochemical pActivity 7.38); XIAP (biochemical pActivity 5.52)
PD085107: BIRC2 (biochemical pActivity 7.41); XIAP (biochemical pActivity 6.0)
PD085252: BIRC2 (biochemical pActivity 7.46); XIAP (biochemical pActivity 6.0)
PD146234: BIRC2 (biochemical pActivity 7.48); XIAP (biochemical pActivity 6.85)
PD083222: BIRC2 (biochemical pActivity 7.4; cellular pActivity 6.95)
PD169761: BIRC2 (biochemical pActivity 7.56); XIAP (biochemical pActivity 7.54); BIRC3 (covalent; biochemical pActivity 7.41)
PD081149: BIRC2 (biochemical pActivity 7.62); XIAP (biochemical pActivity 5.51)
PD082937: BIRC2 (biochemical pActivity 7.68); XIAP (biochemical pActivity 5.82)
PD147282: BIRC2 (biochemical pActivity 7.89); XIAP (biochemical pActivity 6.16; cellular pActivity 4.59); BIRC3 (biochemical pActivity 7.7)
PD084218: BIRC2 (biochemical pActivity 8.55); XIAP (biochemical pActivity 6.66)
PD084107: BIRC2 (biochemical pActivity 8.59); XIAP (biochemical pActivity 6.7)
AT-406: BIRC2 (biochemical pActivity 8.64); XIAP (biochemical pActivity 7.6); BIRC3 (biochemical pActivity 8.24)
PD084188: BIRC2 (biochemical pActivity 8.77); XIAP (biochemical pActivity 6.85)
PD147175: BIRC2 (biochemical pActivity 8.85)
PD081243: BIRC2 (biochemical pActivity 8.85); XIAP (biochemical pActivity 7.21)
PD070491: BIRC2 (biochemical pActivity 8.85); XIAP (biochemical pActivity 7.46)
PD084965: BIRC2 (biochemical pActivity 8.85); XIAP (biochemical pActivity 7.72)
